# photoreceptor cell maintenance

Organism: Bos taurus
Source: Gene Ontology annotations
Aspect: biological process
Evidence codes: IBA biological aspect of ancestor; IEA electronic annotation; ISS sequence or structural similarity

Any process preventing the degeneration of the photoreceptor, a specialized cell type that is sensitive to light.

Genes annotated directly (5):
- RP1L1 (RP1 like 1): involved in, IBA
- SLC2A1 (solute carrier family 2 member 1): involved in, ISS; IEA
- TMEM216 (transmembrane protein 216): involved in, ISS
- RP1 (RP1 axonemal microtubule associated): involved in, IBA; IEA; ISS
- DRAM2 (DNA damage regulated autophagy modulator 2): involved in, IEA; ISS; IBA

Genes annotated directly: involved in, IEA (14):
- ADGRV1 (adhesion G protein-coupled receptor V1)
- BBS1 (Bardet-Biedl syndrome 1)
- CDH23 (cadherin related 23)
- CDHR1 (cadherin related family member 1)
- CLRN1 (clarin 1)
- CRB2 (crumbs cell polarity complex component 2)
- NPHP3 (nephrocystin 3)
- NXNL1 (nucleoredoxin like 1)
- NXNL2 (nucleoredoxin like 2)
- PCDH15 (protocadherin related 15)
- PROM1 (prominin 1)
- USH1C (USH1 protein network component harmonin)
- USH1G (USH1 protein network component sans)
- USP45 (ubiquitin specific peptidase 45)

Identifier: GO:0045494
Parent terms: is a multicellular organismal process; part of retina homeostasis
